Organism: Mus musculus
Source: Alliance of Genome Resources curated wild-type expression
Aspect: anatomical structure

Genes expressed here (31):
- Stra6 (stimulated by retinoic acid gene 6): (TS13, RNA in situ) PMID:9203140
- Foxd2 (forkhead box D2): (TS15, RNA in situ) PMID:9510020
- Itga6 (integrin alpha 6): (TS13, RNA in situ) PMID:8573717
- Fgf9 (fibroblast growth factor 9): (TS13, RNA in situ) PMID:10474167
- Fzd1 (frizzled class receptor 1): (TS14, RNA in situ) PMID:10559494; (TS13, RNA in situ) PMID:10559494
- Jag1 (jagged 1): (TS13, RNA in situ) PMID:10330372
- Srf (serum response factor): (TS15, RNA in situ) PMID:25020278
- Pax2 (paired box 2): (TS15, RNA in situ) PMID:21331042; (TS15, RNA in situ) PMID:24370450
- Gata3 (GATA binding protein 3): (TS15, RNA in situ) PMID:29197504
- Lhx1 (LIM homeobox protein 1): (TS15, RNA in situ) PMID:24370450; (TS12, RNA in situ) PMID:10704385; 3 more
- Fgf8 (fibroblast growth factor 8): (TS14, knock-in reporter) PMID:15328019; (TS13, RNA in situ) PMID:15196959; 1 more
- Rarb (retinoic acid receptor, beta): (TS14, RNA in situ) PMID:1849812
- Foxc2 (forkhead box C2): (TS15, RNA in situ) PMID:24370450; (TS13, RNA in situ) PMID:10704385
- Osr1 (odd-skipped related transcription factor 1): (TS15, knock-in reporter) PMID:16790474; (TS15, knock-in reporter) PMID:16223478; 6 more
- Meis2 (Meis homeobox 2): (TS13, RNA in situ) PMID:9337138
- Rmst (rhabdomyosarcoma 2 associated transcript (non-coding RNA)): (TS15, RNA in situ) PMID:20062813
- Foxc1 (forkhead box C1): (TS13, RNA in situ) PMID:10704385
- Rdh10 (retinol dehydrogenase 10 (all-trans)): (TS13, RNA in situ) PMID:17849458
- Cfc1 (cryptic, EGF-CFC family member 1): (TS12, RNA in situ) PMID:9053319
- Rbp1 (retinol binding protein 1, cellular): (TS14, RNA in situ) PMID:1849812
- Etv5 (ets variant 5): (TS14, RNA in situ) PMID:11578874
- Meox1: (TS14, RNA in situ) PMID:7588063; (TS13, RNA in situ) PMID:1363541; 2 more
- Smad5 (SMAD family member 5): (TS13, immunohistochemistry) PMID:15196959
- Ywhae (tyrosine 3-monooxygenase/tryptophan 5-monooxygenase activation protein, epsilon polypeptide): (TS15, RNA in situ) PMID:7750640
- Smad9 (SMAD family member 9): (TS13, immunohistochemistry) PMID:15196959
- Arid5b (AT-rich interaction domain 5B): (TS12, RNA in situ) PMID:11404092
- Nr2f2 (nuclear receptor subfamily 2, group F, member 2): (TS15, immunohistochemistry) PMID:22669823
- Bmp4 (bone morphogenetic protein 4): (TS15, RNA in situ) PMID:24370450
- Smad1 (SMAD family member 1): (TS13, immunohistochemistry) PMID:15196959
- Hoxc8 (homeobox C8): (TS15, immunohistochemistry) PMID:9723177; (TS13, RNA in situ) PMID:15674821
- Hey1 (hairy/enhancer-of-split related with YRPW motif 1): (TS15, RNA in situ) PMID:10403790

Structure: intermediate mesenchyme
Identifier: EMAPA:16178
Parent terms: part of trunk mesenchyme
